NPBWR2 (Homo sapiens): relations recorded in curated interaction databases

NPBWR2 interacts with BOLL (IntAct/BioGRID) [PMID 25416956]; CYSRT1 (IntAct/BioGRID) [PMID 32296183]; GNAI1 (BioGRID) [PMID 29520106]; KPRP (IntAct/BioGRID) [PMID 32296183]; KRT31 (IntAct/BioGRID) [PMID 25416956, 32296183]; KRT34 (IntAct/BioGRID) [PMID 32296183]; KRT40 (IntAct/BioGRID) [PMID 25416956]; KRTAP1-3 (IntAct/BioGRID) [PMID 32296183]; KRTAP10-3 (BioGRID) [PMID 25416956]; KRTAP10-7 (IntAct/BioGRID) [PMID 25416956]; KRTAP10-9 (IntAct/BioGRID) [PMID 25416956]; KRTAP5-9 (IntAct/BioGRID) [PMID 25416956]; KRTAP6-2 (IntAct/BioGRID) [PMID 32296183]; NOTCH2NLA (IntAct/BioGRID) [PMID 25416956]; NPB (HPRD) [PMID 12401809]; NPW (HPRD) [PMID 12719537]; PHAF1 (IntAct/BioGRID) [PMID 32296183]; PIK3CG (BioGRID) [PMID 20723025]; PNMA1 (IntAct/BioGRID) [PMID 25416956]; PSMA3 (IntAct/BioGRID) [PMID 25416956]; PTPN11 (BioGRID) [PMID 20723025].